intermediate stratum of p1B
Mus musculus, Enrichr library Allen Brain Atlas

Set type: genes expressed above or below the brain average in a brain structure
Resource: http://www.brain-map.org/

Up-regulated or higher (301):
Grp A1bg Abra Acadl Acmsd Adgrv1 Adss1 Agpat4 Agtr2 Aldh1a1 Aldoc Alg9 Alk Amtn Ang Angptl3 Ankrd24 Ankrd34b Antxr1 Ap3s2 Apba1 Apoc4 Arhgap29 Asb14 Aspa
Atpsckmt Awat2 B3gat3 Batf Batf3 Bbs4 Bcas1 Bnip2 C17ORF98 C1ql2 C8ORF76 Capza1 Carmil3 Casp9 Cavin4 Cbln4 Ccdc89 Ccnj Cd3g Cd69 Cdc6 Cdhr2 Cdr2l Ces5a Chaf1a
Chaf1b Chchd5 Chrm5 Chrna1 Chrna4 Chrna5 Chrnb3 Clgn Clptm1l Cmbl Cnksr1 Cntnap4 Col11a1 Crebzf Ctnna1 Ctxn2 Cyp17a1 CYP2F1 Dbx1 Dck Ddc Ddx3x Ddx47 Dna2 Dnaaf19
Dnpep Dntt Drd2 Dusp22 Eif2b3 Eml2 En1 Entpd5 Ercc6l Esrrb Esrrg Exd1 Exosc10 Exosc4 F2r Fabp5 Fam161a Fam169a Fam184a Fam81b Fbxw10 Fcf1 Fgf16 Fndc5 Foxa1
Foxa2 Galntl5 Gask1a Gast Gch1 Ggct Ghsr Gjc3 Glrx5 Gltpd2 Grhpr Gucy2c Gyg1 Hacd4 Hcn2 Helq Hgd Hmx3 Hsdl1 Htr2b Ifit1 Ifitm3 Igsf10 Il13ra1 Il9r
Ints4 Invs Iqcj Irf6 Iscu Isg20 Isl2 Itgae Kank4 Kbtbd3 Kcnd3 Kcnh8 Kcns3 Kifc3 Klhl1 Kntc1 Lix1 Lrch1 Lrrc3b Lsamp Lsm5 Lss Ltbp1 Mad2l1 Mapk1ip1l
Ebf3 Mark4 Mboat1 Micos10 Mif Mobp Mrgprd Mrm3 Mrpl19 Mrps27 Naa50 Nanos3 Nap1l4 Neurl3 Nhlrc1 Nlrp12 Nme5 Nol7 Nop10 Npas1 Nr2e3 Nrip2 Nsmaf Nsun4 Nt5e
Ntn1 Ntsr1 Oasl2 Opalin Oprk1 Or51b6 Or52i2 Or5a1 Or6n1 Orai1 Otoa P2rx5 Palb2 Panx2 Pbx3 Pcdh11x Pcdh9 Pcdhb3 Pcdhb4 Pdcd1 Pdcd2 Pdcl3 Phactr2 Phospho2 Pigl
Pitx2 Pklr Pla2g4a Plb1 Plekha8 Pnliprp1 Poc1b Popdc1 Postn Pou4f1 Ppie Ppm1n Ppp3r2 Pptc7 Prpf40b Prss21 Ptpn7 Qprt Rab30 Rai14 Rap2c Rasl11a Rassf6 Rchy1 Ret
Rhoq Rassf4 Rnf13 Rxrg Sack1d Sacm1l Sdc2 Selenov Setx Sfn Sgms1 Shd Slc10a4 Slc16a9 Slc18a2 Slc25a41 Slc37a2 Slc39a13 Slc45a1 Slc45a2 Slc46a2 Slc4a9 Slc6a16 Slc6a3 SLCO1B3
Sncg Sntb1 Spo11 Spsb2 Srpx Stard10 Stard9 Stk39 Surf6 Sv2c Tacr3 TAS2R41 Tbc1d10b Tdp1 Teddm1a Tektl1 Tex13b Tgfbr1 Th Thada Timcc Timm8a1 Timp4 TMEM110-MUSTN1 Tmprss3
Tnn Tonsl Trim8 Trnt1 Tspan12 Tspan2 Ttf2 Ttll10 Tubgcp3 Twist2 Uap1l1 Ugt1a1 UGT1A4 Unc5b Upf2 Usp39 Uspl1 Vav2 Vps11 Wwp2 Xrcc3 Zfp14 Zfp622 Zfp667 ZNF395
Zyg11a

Down-regulated or lower (300):
Nr3c1, Alox12, Usp46, Hoxb4, Msn, Ccr10, Galnt4, Ly96, Cd300lb, Ermap, Ca5b, S100a6, Slc3a2, Fuz, Tnik, Dsg1a, Bcl9l, Zbtb46, Pcdhga5, Ccdc34, Hnf4a, Gcc2, Slc39a2, Adgrd1, Serinc4,
Col7a1, Foxi3, Pcdhgb7, Tctn2, G2e3, Ror1, Ddx3y, Lrrc36, Syt5, Tns4, Abcb7, Pxdn, Calhm6, Rfc5, Tmprss11f, Smarcad1, OR5J2, Cacna1s, Ern1, Dbx2, Slc12a4, Or51a7, Dkk1, Lhx6, ZNF184,
Mef2c, Lrrc18, Bnc1, Hoxc10, Tekt3, Myorg, Rem2, OR1L6, Slc30a4, Il1rap, Fmn1, Arl15, Pdcd5, Runx3, Tnrc18, Capza3, Meig1, Mdk, Drc5, Mucl3, Prpf3, CYP21A2, Stxbp2, Eef2kmt, Zic1,
Plpp4, Polq, Dusp18, Ptpmt1, Fabp6, Vsig10l, Rspo2, Adamts20, Spag16, Esr2, Mc2r, Sema4c, Smo, Gpr55, Zmynd10, Cct6b, Gtf2a1, Galnt7, Bdh2, Rangrf, Rtl4, Lipc, Arid5a, Asxl3, Myo7a,
Wbp11, Il6, Per1, Hand1, Zfp775, Mybph, Has1, Tbc1d22b, Prss22, Marchf9, Zdhhc6, Mcm6, Crygc, Pus3, Pcdhga7, Tm4sf4, Cnot8, Cd38, Ggps1, Stk26, Thrsp, Ptpn1, Foxr1, Mapk15, Sec31b,
Kmo, Pnmt, Akap14, Cplx3, Nagk, Pcif1, Pdlim5, Eepd1, Btla, Zmym4, Pla2g2f, Npr1, Seh1l, Tm2d2, Ttc9b, Tex28, Lgi4, Tmem100, Angel1, Slc44a4, Sycp2, CXORF65, Bahcc1, Unk, Mzf1,
Rbp1, Cep57l1, Htr5a, Aste1, Klhl8, Ankrd27, Hrh1, Phf21b, Morn5, Ttc24, Nat2, Iqcg, Map3k5, Kcnmb1, Il1rl2, Gab3, Vegfc, Uhrf2, Layn, Saxo1, Vwa3b, Prkd3, Tec, Aqp2, Sephs2,
LOC646862, Rbpms, Mstn, Pcdhga1, ADH1C, Hoxd4, Polr2g, Pcdhgb2, Npvf, Slco4c1, Iyd, Vps45, Atp10a, Baz1a, Tagln2, Cdk19, Sel1l3, Tac2, Reln, Nr2e1, Trhde, Nab2, Pds5b, Cyb561d1, Habp2,
Htr3a, Zfyve21, Ttc29, Brpf3, Cep192, Gbp5, Fyco1, Kcnip2, Bcl2a1a, Mier2, Foxs1, C1ORF64, Spata21, Trib1, Sdr42e1, Myo1e, Zfyve26, Hivep3, Dnai3, Homer3, Prg2, Qtrt2, Npy2r, Egfl6, Bag4,
Hoxc13, Gm2a, Nphs2, C17ORF50, C1ORF162, Tnfsf8, C2ORF81, Cxcr1, Ndp, Kctd17, Gabra2, Cdx2, Mrc2, Kel, Xrcc1, Fbxo6, Slc6a2, Bdkrb2, Slc6a18, C20ORF194, Islr2, Nemp2, ZNF729, Tbpl2, Pnrc2,
Adra2a, Vax1, Sema3a, Mapk4, Psmd8, Trat1, Pcdhga9, Pth, Hoxd13, Acap3, Il7, Dtx2, Ptprr, Nol4, Ddn, Tmem52, Bcl2l11, Pard3b, Polr2e, Tbx4, Ccdc28b, Tmem215, Yrdc, Ar, Actn4,
Ppil6, Crhr2, Jpt2, Mindy4, Card11, Slco2b1, Kcns2, Mpig6b, Grin3b, Arl13b, Slc13a4, Apex2, Tnmd, Tomm40, Ube2g2, Il21r, Dnajb13, B3gnt2, Pnlip, Prdx6, Crispld1, Hsd11b2, Usp53, Zbtb12, C19ORF67
